Organism: Homo sapiens
Source: MSigDB C2, Enrichment Map gene sets

Genes (7):
- HDAC1 (histone deacetylase 1)
- MAX (MYC associated transcriptional regulator X)
- MYC (MYC proto-oncogene, bHLH transcription factor)
- MZF1 (myeloid zinc finger 1)
- SP1 (Sp1 transcription factor)
- SP3 (Sp3 transcription factor)
- WT1 (WT1 transcription factor)

Pathway: BIOCARTA_TERT_PATHWAY
